# Increased Central Memory CD8 Positive, Alpha-Beta T Cell Number MP:0010847

Organism: Mus musculus
Source: Enrichr library MGI Mammalian Phenotype Level 4 2024
Set type: genes associated with a phenotype
Resource: http://www.informatics.jax.org/

Genes (31):
Gk5, Ptpn6, Diaph1, Vav1, Tap2, Themis, Pnp, Fgl1, Prkdc, Zap70, Lig4, Zbtb1, Nfkb1, Ptprc, Ppp3cb, Snrnp40, Rac2, Atm, Ctsl, Lmbr1l, Cd8b1, Inpp5d, Ikzf1, Dock2, Stk4,
Rasgrp1, Rag1, Dicer1, Cd3e, Dock8, Nup210
